Organism: Homo sapiens
Source: DrugCentral

Targets (11):
- CHRM1 (cholinergic receptor muscarinic 1): pKi 7.036; gpcr
- CHRM2 (cholinergic receptor muscarinic 2): pKi 6.824; gpcr
- CHRM3 (cholinergic receptor muscarinic 3): pKi 6.658; gpcr
- CHRM4 (cholinergic receptor muscarinic 4): pKi 6.328; gpcr
- CHRM5 (cholinergic receptor muscarinic 5): pKi 6.398; gpcr
- DRD2 (dopamine receptor D2): pKi 6.229; gpcr
- HRH1 (histamine receptor H1): pKi 5.377; gpcr
- HTR1A (5-hydroxytryptamine receptor 1A): pKi 5.641; gpcr
- SLC6A2 (solute carrier family 6 member 2): pKi 6.119; transporter
- SLC6A3 (solute carrier family 6 member 3): pKi 5.688; transporter
- SLC6A4 (solute carrier family 6 member 4): pKi 7.959; transporter

Compound: femoxetine
